# methylmalonyl-CoA mutase activity

Organism: Xenopus tropicalis
Source: Gene Ontology annotations
Aspect: molecular function
Evidence codes: IBA biological aspect of ancestor; IEA electronic annotation

Catalysis of the reaction: (R)-methylmalonyl-CoA = succinyl-CoA.

Genes annotated directly (1):
- mmut (methylmalonyl-CoA mutase): enables, IEA; IBA

Identifier: GO:0004494
Parent terms: is a intramolecular transferase activity
